Organism: Mus musculus (genes given as human orthologs)
Source: Harmonizome dataset Allen Brain Atlas Adult Mouse Brain Tissue Gene Expression Profiles
Set type: tissue
Association: gene-tissue associations by differential expression of gene across tissues
Measurement: gene expression by in situ hybridization

High expression (689):
GCAT, BLOC1S1, TLN2, STARD6, ADGRD1, SNUPN, FANCI, HDAC9, GSTK1, SNX31, PMVK, TOX, CRB1, EPHA1, ATOSB, POLK, UNC80, SLC29A1, CACNA1B, L1CAM, EXOC1, IZUMO3, GPR153, TSPAN4, REST,
FAM20A, FLNB, CACNB2, TECTA, GPC1, C4orf50, OPRM1, TDRD7, OXR1, OGG1, MCUB, AGFG1, VAV2, EPB41L4B, SUCO, IBSP, MON1B, SHC1, CHST10, PTP4A3, PGK2, PCDHA3, CACNG4, TOX3, ILK,
PLXDC2, ZNF423, WDR4, DDAH1, GABRA3, PAXX, MAN2B2, TMEM8B, DYNC1LI1, MRPS28, PCDHA11, NECAB1, CREG1, MAOB, PGLYRP3, GUSB, RREB1, KCNS2, C1orf54, DLGAP5, ATG4A, LAMC3, OXSR1, ATAD5, AP2A2,
TMEM150A, CDAN1, ADGRA1, CCR10, AXIN2, HRH3, FAM217B, ARHGAP6, CENPI, RAB3C, CTNNBIP1, PALM2AKAP2, COL12A1, SNX29, GTF2IRD1, RGS11, ANAPC7, CTLA4, TIMP3, NTNG1, DKK2, PRKCH, CACNA1G, PIK3C3, CHRNB2,
FMO2, GBX2, AKR1E2, ARHGEF5, PDIA5, TM9SF1, SUB1, MAPT, HJV, MAPK8, TMEM150C, ATF5, EPB41L4A, CFAP70, UBQLNL, ZBTB10, SLC39A8, LAPTM5, ATP10A, SCGB1A1, CD72, GSS, SLC17A6, PPP1R3D, CNTN4,
ATF1, SYT8, FHOD3, AKR7A2, INPP5A, DPYD, FUT7, TRAF3IP2, SLITRK6, MVD, DIXDC1, RFLNB, RSBN1L, TRPV2, BMERB1, INPP4B, NXPH1, CCDC136, ABHD16B, ENDOU, UQCC2, CFAP95, INSRR, SPG7, GSTM2,
RETREG1, SGIP1, SLC13A2, PCDHA7, PLCE1, RASL11A, GPR151, DALRD3, HEMGN, TAF1, JADE3, CFAP126, CRYBG1, TRAF4, NOTCH4, SLF1, TLK2, GRID2IP, MRGBP, KCTD10, ACOT13, CEP112, ZNF565, LAMA5, SFR1,
LRTM2, KPNA2, CYTH2, HSD17B14, TBCK, NANOS1, THSD7B, GGPS1, DCTN1, ZMAT4, DPYSL5, GPATCH8, LDHD, P2RY1, STARD10, KRIT1, TCF7L2, AVPI1, ACSM2A, CCL4, ZNF706, GPAT2, CA9, INTS3, PRELID1,
SLC5A9, GCKR, AMIGO2, ERO1B, IGSF5, UFL1, ETS1, GALK2, MUSK, RDH14, ABCC5, RAC2, PIWIL4, SNTB1, CNTNAP3, KCNC2, MIF4GD, DPP7, PCK2, ZMYM6, BRD7, TRPM6, SERPINB4, GLB1L, GGNBP2,
GRIN2D, NPR1, CLYBL, ZMYND15, CTNNB1, LRRC3B, BTNL9, METTL8, SMAD1, GPR4, CPNE7, IGFBP5, MUC15, PCDHA4, TERF2, DMXL1, TMEM236, HPSE2, ESYT2, GRM2, ANKRD6, MGAT5B, CRYL1, MICAL3, STX3,
HUS1B, CNMD, UBA2, SOX2, CLEC1B, RBFOX1, PTPN4, NUDT2, TMEM131, ALK, ZFX, UNC45A, XYLT2, HOOK1, PRKG2, PAPPA2, ZMYND19, SNX33, LRRC8B, TP53I13, CLASP2, TLCD2, CWH43, PTPN3, HOATZ,
NEU4, SHISA9, FZD7, POU5F2, SLC24A3, EML1, ZAP70, ADRA2B, IFNB1, AJUBA, UBE2E3, TRPS1, STUM, SLC39A12, BCL2A1, CNNM3, NPB, UMODL1, PLK4, TTC5, MYNN, AGR3, CYLD, SCAND1, ZFR2,
PHKA2, LBX1, KCNJ12, SPTBN1, CFAP43, METTL27, SLC17A8, GBX1, ARHGAP19, DNAJC6, SLC23A2, SH3BGRL, GSTM3, UBR7, GABBR2, FBXO42, ATP11A, ZNF286A, FIGN, SLC35B1, IL12A, GRK1, MED12L, GJB3, ZNF830,
ZNF689, CAPN10, CYB561D1, NPBWR1, MIMS2, SLC6A7, RHOC, NEURL2, SPMAP1, PIGV, PDP1, IL15RA, CCNC, PRDX4, KCNMB1, SMNDC1, SAV1, TPH1, ERCC4, TSPEAR, WDR47, EML3, NID2, ZNF639, FAM185A,
TMEM107, ATG5, CEP55, SHISAL1, PAMR1, CLMN, AKAP7, MICOS13, EGR4, CALB1, ZCCHC18, SH3KBP1, CHKA, MLST8, PROCR, WFIKKN2, KCNK4, CCAR1, ITGA8, CALB2, NEK1, BLOC1S2, CR1L, CD3D, EPS8L2,
MAP3K8, TRMT10C, AGGF1, KIF9, ARL3, CCDC57, ZNF804A, HACD4, SNX7, LONP1, CDHR4, LTN1, CNTRL, SPMIP10, POSTN, PYY, APOA5, AGRN, POLA1, PRSS36, NUDT14, EPGN, TTC19, ARID5B, AKAP13,
NEK7, DCSTAMP, ADGRL3, CDH24, GRK3, ADAMTS12, GRIK4, LEF1, TNFSF8, VWC2, TMPO, FRYL, IRAG1, ZNF428, FAM151B, CERT1, GPX5, PRR23A, FZR1, CABCOCO1, CEP152, IYD, ADAMTSL2, CCDC134, RUSC2,
GRM1, C17orf75, ITM2B, MYD88, KLF6, CBLN4, PPARGC1A, SETBP1, MAP3K12, BMAL1, PRKCQ, QPCTL, CHRNA9, F11R, PKMYT1, TGFB1, ADAMTS16, C16orf96, LRRC71, USP4, ACSL3, ZDHHC17, DOP1A, NOS2, BBX,
LAMP3, TTC29, NT5DC3, TLR1, PCDHA10, MAST1, DZIP3, PRPF6, SNAPC3, LRRC36, RGMA, ZNF579, TRPM8, RUNX1, ODF1, WDR64, SFXN1, PPP1R16A, SLC1A5, ASB9, GC, YBEY, POLR1F, CENPK, TUBGCP6,
MTHFS, RIPOR2, RIMS2, USP18, SCAI, EQTN, ROBO1, SHOX2, RDH5, CPSF1, CFAP157, RIMS3, CCER1, PNP, TEX47, AMOTL1, CWC22, LYPD6, KCNIP4, C1QB, EXOC3, IGFBP7, MITF, PPIL6, NUP210,
PLEKHG1, SH3D19, MARCO, SERPINI2, MGAT4A, SYN2, TTC27, SNX22, TM4SF20, ZDHHC22, TEKT5, GABRA4, IRX4, SH3BP4, ZBTB1, TBK1, ZFP57, RBM27, HAUS1, SCN3A, RGS16, FRAS1, RCSD1, TMOD3, GSX1,
NPHS1, C1D, CLIP1, ARHGEF40, KCNA4, TMEM164, ITGA2, LY96, NDP, CAMK2D, RCN1, IDH2, LYPD8, GRM7, WDFY4, ARVCF, CDADC1, AKNA, MAOA, SPTLC2, PARD6B, CLEC18B, TCOF1, NDST1, FAAP100,
SMIM5, RIOX2, PTBP1, MTNAP1, PEMT, OR13A1, VPS72, RINT1, ELF1, XIRP1, SRPX2, WDR33, TNNT1, PPIA, MEPE, MYT1L, ALG6, TEX10, ATAD3A, DENND1B, KREMEN1, MZF1, ECT2, ICA1L, ENKUR,
DNAH12, TULP3, CD274, RAMP3, EIF4E2, AGBL3, DNHD1, TRAIP, DNALI1, BOLA1, GJD3, MTHFR, TP53, RC3H1, COLGALT1, MICAL2, GDPD2, C2orf81, ANKRD34C, PANK1, DDHD1, TEKT1, VRK1, ADAM29, RDH11,
PROX1, LILRB4, CAPSL, CNN2, STMN1, TSPAN10, ANO1, KLHDC8B, TENT5D, MORF4L1, GLT6D1, GDPD5, ZNF462, ID4, ANKRD39, GDF11, MARK4, RORB, VANGL1, SYP, PRKCD, FCGR2B, CYB5B, DNAH6, LRFN2,
CHD8, ZFAND6, STOML3, PCDHA1, ADGRF4, NPEPL1, SAMD5, ADAM21, STOX2, RNFT1, FAM8A1, TSG101, ADH4, FARP1, OSBPL5, DENND1A, DNAAF3, NRIP3, RHOBTB2, TRMT1, COA3, WRNIP1, ADAMTS15, DYNLT4, SRPK2,
CPXCR1, DYNLRB1, RORA, DEDD, C2CD5, UCP2, CFAP161, SOCS6, SERGEF, SRGAP1, UTS2, C14orf39, ADARB1, BNC1, SYT7, EXOC3L4, TOB1, EIF2S1, SCN11A, TTC14, ABHD12B, APIP, HOXC6, EID1, ALPK1,
NCOA5, ZSCAN26, AGL, MB21D2, SLC22A16, NLRC5, HENMT1, MED11, PLPP7, SLC29A2, FAR2, FAM131B, REPS2, BLVRB

Low expression (574):
C2orf80, NUFIP2, LIN28A, CD22, SIGMAR1, RORC, WDR73, TSLIG3A, CRY1, ANKLE1, DIO3, MST1R, FANCA, C8orf58, WDR62, UBA1, INSM2, MAPK14, RBM46, NDUFA8, BCL7B, FOXRED2, ADRA1A, DMRT1, SPMIP5,
CCR1, YRDC, CFL1, PSMD10, CDH1, ZNF24, CAMP, ZBTB18, SAMD4B, LYSMD2, CCDC33, ZNF282, CAMK2G, FUT1, SYNGR4, PCP2, ACOT1, TOMM40, DPPA5, GFRA4, NAPRT, DEF6, GCGR, TMEM135, TTC9B,
ING4, ZC3HC1, DMGDH, ITPRIP, PRELID3A, RAX, PNKD, PAWR, ADAM11, SIPA1L1, FILIP1L, NEK2, POMT1, YPEL5, SLC19A2, LEFTY1, TMEM178A, SPATA21, HOXD1, GPHB5, ACP3, L3MBTL4, RNF207, MFAP5, IGF2BP3,
PKIG, CASP16P, SYNE4, SLC28A2, DTX3L, EFR3A, EPHA2, MANEA, UNC5A, NFKBIZ, NAPSA, DUSP29, FBXW5, CARNS1, SLC7A14, TIPE2, MOB1B, GZMH, TCF23, TRIML1, ADCY3, SSBP2, ARFRP1, DELE1, LAMP5,
SVIP, KRT7, MMS22L, LSM4, PLA2G2D, DACT2, C8A, LXN, NEIL3, PLCZ1, C3orf62, MIOS, TAMM41, SLC27A2, TMEM140, WDR70, TIGD5, KIFC1, PHOSPHO1, ROMO1, BMP3, MLEC, BEST2, MFSD8, MPPE1,
SOCS5, TMEM139, APOB, HYCC2, ELMOD1, MTHFD2, ZIK1, OR51A7, SMIM19, TEN1, CHST15, HSPB2, CEP72, HSPA14, UGP2, SHROOM2, KCNS3, ZNG1A, WDR18, FAM78A, NUDT22, ZFAND4, GPX6, NAPA, COX16,
C1QBP, SMIM7, OAZ2, ANO9, ROR2, MOCOS, CCPG1, TMEM52B, ACTC1, NCCRP1, OTX1, MTRF1L, PFKFB3, RNF157, TTLL4, ASGR1, S100A14, TTC23, SLC16A14, C8orf33, IKZF5, ASB10, TMEM218, PXN, ZNF672,
CRP, ALKBH5, NUMA1, TNFRSF12A, MBD3, ARPP19, GAD1, IL17F, MAPRE1, TMEM101, DHX34, CCNB2, TOMM70, HYAL2, ERP27, DSE, SDCBP, DDX4, YJU2B, PTGER3, NQO2, VGLL4, CD8A, METTL24, CFAP57,
KLHL27, PDCD1LG2, USH1C, ARF4, ACKR1, LIFR, SKIC3, CSRNP2, ME3, CD2, PLA2G2C, IRAK1, NLRP6, GPR21, HTR3B, DNAJB14, EFNA3, SMARCC1, CCDC106, CLEC16A, TBP, TST, COQ10A, HAO1, APOA4,
KCNAB3, CAD, BOLA3, GCFC2, VPS37B, CLIP4, SLC45A3, ATP2A3, SCG3, EXOSC1, SF3B3, DPF2, AGTR1, IGF2BP2, HSPB1, IPO11, ILF2, RNF139, PSMD7, MFSD2B, CSRNP1, PPA1, OTOA, CNTF, SLC26A6,
DHX38, NPPC, DCAF17, UBE2E2, CSTPP1, DEPP1, DACH1, RUNDC1, ZBTB25, LCLAT1, LAMTOR1, EGLN2, SOAT2, LYSMD1, HES6, RYR2, CLN8, ABLIM2, TNNT3, IL13, DHH, TEX2, SCMH1, TAOK3, POLD3,
SLC6A15, CDC26, RASL12, PHTF1, CHMP3, SFTPA1, SEC16B, EPB41L1, DOK4, CCDC14, GDF7, LRCH4, SYCN, BORCS6, FAF1, SHCBP1, SRGAP3, RUBCNL, RNF144B, USPL1, L2HGDH, HMG20B, HOGA1, TXNL4A, SFMBT2,
MAX, NEUROD2, AP5Z1, EVC2, CYGB, IL11RA, INTS7, CENPQ, OTUD6B, DCUN1D3, IGHMBP2, CSGALNACT2, CYB5D2, CETN1, PIN4, TIMM50, RNF170, COL6A1, MRPS6, CDV3, WDR27, PADI3, DUOXA2, PRSS22, FNDC10,
IL18, SMARCAL1, MTF1, GINS4, MDGA1, STUB1, KCNC4, GFY, CD3E, USH2A, ZNF567, MYB, HOXC5, DVL2, SIAH3, SCAMP2, TRAPPC1, PSKH1, MFAP1, POFUT4, HNF1B, ITPRID1, OR10S1, TTBK1, PAPOLA,
HPCA, SLC7A2, TVP23A, CMKLR1, HEYL, C16orf86, ANKLE2, LRRC8E, MYLK4, ZBTB39, ARHGAP15, ZC3HAV1, NKAP, FGFR4, CABP7, MICU1, ACR, HTR5A, HMOX2, LCK, FBXL8, FRG1, SF3B4, COL14A1, IAPP,
ITPKC, GLYCTK, NIFK, IGSF3, RYK, MAGI2, CSNK1D, SLC7A6, ITIH1, MEPCE, KCNMB3, GSE1, LRRN4CL, NPTX1, TNKS2, SPNS2, TAF7L, AFDN, EMID1, APAF1, ASB12, MYBL2, CCDC9B, BCDIN3D, SLC39A2,
NOL8, ENTPD7, APOL2, SMPX, PLXND1, LDOC1, FSD2, HTRA1, NUTF2, MCEMP1, GPR6, ST6GALNAC6, HBP1, ENDOV, CDX4, NCR1, GADD45A, TMEM59L, IHH, BORA, CBLIF, FKBP8, EDN2, B4GALT2, UMOD,
AZGP1, TAX1BP1, PRR14L, UBAC1, PRMT9, HAPLN1, TYW1, NUDT17, GSTA3, CD226, TMEM14C, CPLX1, CRBN, RCOR1, TMEM151B, HLA-A, TGFBR3, STK24, SCP2, WDR31, DNAJC12, RALGAPA2, SHKBP1, FAABTP, PPP1R14D,
WASHC1, ACTA1, NDUFV2, MSRB2, FAAP24, NRAP, NDUFV1, NDUFA12, RAPGEF4, MSH4, TRIM6, PTPMT1, ZNF322, PLEKHO1, CASP14, MMP23B, NR4A2, GRIA3, MIB1, SPMIP3, ASIC1, TRAPPC2, KCNA3, TRA2A, NDRG3,
CDK2AP1, INSC, MARK1, PPP1R14B, UBASH3B, GPR141, IPPK, SFTPD, TLX3, CCDC12, RBMX2, CYTH1, PGAP6, SNRNP27, GTF3C4, ROBO4, APOBEC2, MCTS1, WSCD2, HOXC13, CREM, PDCD11, PPIB, GDPD1, MELK,
RSF1, ZNF48, TEX30, SLC4A10, DTD2, BRI3, SEL1L, UBE2V1, HYKK, SLC32A1, IPMK, SNRPB2, RCAN1, SLC9A5, CCL2, IFT20, THAP12, LGALS4, TPST2, FAM228B, CYTH4, SOST, ZFYVE9, TMEM26, PARP16,
BRICD5, DGKK, C2CD3, SOFU1, BUB1, INTS6L, PIK3R1, AURKB, SPTY2D1, MRE11, ACO2, RTP2, RTN2, PHACTR1, S100A5, PTGIR, KLC3, ZBTB43, PP2D1, LOXL4, RASSF1, NKIRAS2, ARID4B, FBXO2, GPR87,
ACTRT2, STAB2, MFSD6L, DNAJB4, PVALB, TNFSF12, LRBA, NMRK1, FIGNL1, ROM1, LCA5L, CDC42BPB, DAPK2, CYB5R1, NAA10, TIMM44, SPP2, DFFA, FOXS1, GATB, DPY19L2, MOB3C, SGCA, REN

Set: periventricular stratum of DTTh
